Organism: Macaca mulatta
Source: Gene Ontology annotations
Aspect: cellular component
Evidence codes: IBA biological aspect of ancestor; IEA electronic annotation

Genes annotated directly (2):
- VPS39: part of, IBA; IEA
- VPS41: part of, IEA

GO term: lysosomal HOPS complex
Any HOPS complex that is part of a lysosomal membrane.
Identifier: GO:1902501
Synonyms: lysosomal membrane HOPS complex
Parent terms: is a vacuolar HOPS complex; part of lysosomal membrane
